Gene list: regulation of cilium beat frequency
Species: Homo sapiens
Database: Harmonizome dataset GO Biological Process Annotations 2025
Description: Any process that modulates the frequency of cilium movement, the directed, self-propelled movement of a cilium. (Gene Ontology, GO_0003356)
Link: http://amigo.geneontology.org/amigo/term/GO:0003356
Set type: biological process
Association: gene-biological process associations from curated gene annotations
Measurement: association by literature curation

Genes (8):
- CCDC39 (coiled-coil domain 39 molecular ruler complex subunit)
- CCDC40 (coiled-coil domain 40 molecular ruler complex subunit)
- CFAP206 (cilia and flagella associated protein 206)
- CFAP43 (cilia and flagella associated protein 43)
- CYB5D1 (cytochrome b5 domain containing 1)
- DNAAF1 (dynein axonemal assembly factor 1)
- DNAH11 (dynein axonemal heavy chain 11)
- ODAD2 (outer dynein arm docking complex subunit 2)
